microRNA set: Tmem230
Species: Mus musculus
Database: miEAA, miRTarBase mature

microRNAs (1):
mmu-miR-17-5p
